Disease: Lymphatic Abnormalities
Species: Mus musculus
Database: Rat Genome Database disease ontology annotations
Description: Congenital or acquired structural abnormalities of the lymphatic system (LYMPHOID TISSUE) including the lymph vessels.
Identifier: DOID:9002213
Synonyms: Lymphatic Abnormality
Parent terms: is a lymphatic system disease; is a Congenital Abnormalities
Child terms with annotated genes: 22q11 Deletion Syndrome (32); Intestinal Lymphangiectasis (3)
Evidence codes: IMP mutant phenotype; ISO sequence orthology

Genes annotated directly (2):
- Gja1 (gap junction protein, alpha 1): IMP PMID:27899284
- Hoxa3 (homeobox A3): ISO from CTD PMID:1673020

Further genes annotated to more specific terms (34):
Six1, Zfp366, Fat4, Dgcr2, Abca3, Adamts3, Ufd1, Ess2, Ccbe1, Trappc10, Dgcr6, Trp53, Kat6a, Ednra, Dock1, Plxnd1, Mapk1, Dicer1, Crkl, Ndst1, Dgcr8, Fgf8, Chrd, Tert, Hnf1a,
Vegfa, Tbx1, Foxn1, Arvcf, Tgfbr2, Comt, Aldh1a2, Dvl1, Prickle1
